Relations of Homo sapiens ISOC1 in MSigDB transcription factor motif sets, through Pathway Commons

ISOC1 has its expression controlled by LEF1.